Organism: Rattus norvegicus
Source: Gene Ontology annotations
Aspect: biological process
Evidence codes: ISS sequence or structural similarity

Genes annotated directly (1):
- Eif2ak4 (eukaryotic translation initiation factor 2 alpha kinase 4): involved in, ISS

GO term: regulation of translational initiation by eIF2 alpha phosphorylation
Any process that modulates the frequency, rate or extent of translation initiation in response to stress by the phosphorylation of eIF2 alpha.
Identifier: GO:0010998
Synonyms: eIF2 alpha phosphorylation in response to stress; regulation of translational initiation by eIF2 alpha phosphorylation in response to stress
Parent terms: is a protein phosphorylation; is a regulation of translational initiation in response to stress
